Organism: Homo sapiens
Source: Enrichr library DisGeNET
Set type: genes associated with a disease
Resource: https://www.disgenet.org

Genes (1710):
SEPTIN9, A1BG, AASDH, ABCB1, ABCC1, ABCC10, ABCC2, ABCC6, ABCE1, ABCF2, ABCG2, ABCG4, ABL1, ACE, ACF, ACIN1, ACKR3, ACP1, ACP3, ACSL4, ACSL5, ACTA2, ACTB, ACTN4, ACVR1B,
ACVRL1, ADAM12, ADAM15, ADAM28, ADAM8, ADAM9, ADGRE2, ADGRE5, ADH1C, ADH5, ADIPOQ, ADIPOR1, ADIPOR2, ADM, ADORA2B, ADRB2, AFP, AGER, AGO2, AGR2, AGT, AGTR1, AHCYL1, AHR, AHSA1,
AICDA, AIMP2, AKIRIN2, AKR1A1, AKR1B10, AKR1C2, AKR1C3, AKT1, AKT2, ALB, ALDH1A1, ALDH1A3, ALDH1B1, ALDH2, ALK, ALKBH3, ALOX15, ALOX15B, ALOX5, ALX4, AMACR, AMELX, AMFR, AMHR2, AMIGO2,
AMPD1, AMY1A, AMY1B, AMY1C, ANG, ANGPT1, ANGPT2, ANKRD1, ANKRD36B, ANO7, ANP32A, ANP32CP, ANPEP, ANXA1, ANXA10, ANXA2, ANXA4, ANXA5, ANXA7, ANXA8, ANXA8L1, AOC3, AP2A1, APAF1, APBA1,
APBA2, APC, APC2, APEX1, API5, APLN, APOA1, APOBEC1, APOBEC3B, APOE, APOLD1, APRT, AQP1, AQP3, AQP4, AR, ARAF, AREG, ARHGAP24, ARHGEF1, ARHGEF2, ARID1A, ARL2, ARL4C, ARRB2,
ASCL1, ASPSCR1, ATF7IP, ATG7, ATM, ATOH1, ATP12A, ATP2A3, ATP5F1D, AURKA, AURKB, AURKC, AXIN1, AXL, AZGP1, AZIN2, B3GALT1, B3GALT5, B4GALT1, BAD, BAG1, BAGE, BAK1, BARX2, BAX,
BBC3, BCAR1, BCHE, BCL10, BCL2, BCL2L1, BCL2L11, BCL7B, BDNF, BHLHE22, BHLHE41, BID, BIRC3, BIRC5, BIRC7, BMI1, BMP2, BMP4, BMP7, BNIP3, BOLL, BPIFA1, BRAF, BRCA1, BRCA2,
BRMS1, BSG, BTF3, BTK, BUB1, BUB1B, C18orf54, C21orf58, CA1, CA2, CA8, CA9, CADM1, CAGE1, CALB2, CALCA, CALM1, CALM2, CALM3, CALR, CAMP, CAND1, CAPG, CARD16, CASP2,
CASP3, CASP8, CASP9, CASR, CAT, CAV1, CBFB, CBL, CBLL2, CBX7, CCAT1, CCDC54, CCDC6, CCK, CCKAR, CCKBR, CCL16, CCL2, CCL3, CCL5, CCN1, CCN2, CCN5, CCNA2, CCNB2,
CCND1, CCND2, CCND3, CCNE1, CCNY, CCR5, CCR7, CD24, CD274, CD28, CD34, CD3E, CD40, CD40LG, CD44, CD59, CD63, CD68, CD80, CD82, CD83, CD9, CD99, CDC25A, CDC42EP3,
CDC5L, CDCP1, CDH1, CDH10, CDH12, CDH13, CDH17, CDH2, CDH20, CDH3, CDK1, CDK2, CDK2AP2, CDK4, CDK5RAP3, CDK6, CDKN1A, CDKN1B, CDKN1C, CDKN2A, CDKN2B, CDKN3, CDX1, CDX2, CEACAM1,
CEACAM3, CEACAM4, CEACAM5, CEACAM6, CEACAM7, CEL, CEMIP, CENPA, CES2, CETN1, CFH, CFL1, CFLAR, CFTR, CHD1L, CHEK1, CHEK2, CHFR, CHGA, CHI3L1, CHL1, CHPT1, CHRNA4, CHRNA5, CHRNB4,
CHST2, CHST4, CHST5, CHUK, CIAPIN1, CIB1, CKAP2, CKAP4, CKB, CLDN1, CLDN18, CLDN2, CLDN3, CLDN4, CLDN5, CLDN6, CLDN7, CLEC3B, CLIC4, CLPTM1L, CLU, CMA1, CMTR1, CNNM4, CNTN1,
COL11A1, COL14A1, COL17A1, COL18A1, COL4A5, COL4A6, COMMD3-BMI1, COMT, COP1, CORO2A, COX8A, CPB2, CPEB1, CPEB4, CPSF4, CRABP2, CREB1, CREB3L4, CREM, CRHR1, CRISP3, CRK, CRMP1, CRTC2, CRYGC,
CRYGEP, CRYZ, CSF1, CSF1R, CSF2, CSH2, CSMD1, CSNK2A2, CST6, CSTA, CT45A1, CT83, CTAG1A, CTAG1B, CTAG2, CTDSPL, CTLA4, CTNNB1, CTNNBIP1, CTNNBL1, CTNND1, CTNND2, CTSB, CTSD, CTSE,
CTSK, CTSL, CTSZ, CTTN, CUL2, CX3CR1, CXADR, CXCL12, CXCL14, CXCL5, CXCL8, CXCR2, CXCR3, CXCR4, CXCR5, CYGB, CYLD, CYP11B2, CYP17A1, CYP19A1, CYP1A1, CYP1A2, CYP1B1, CYP24A1, CYP26A1,
CYP27B1, CYP2A13, CYP2A6, CYP2D6, CYP2E1, CYP3A4, CYP7B1, CYSLTR1, DAG1, DAP, DAPK1, DCC, DCLK1, DCTN4, DCTN6, DCUN1D1, DDB1, DDC, DDR1, DDR2, DDT, DDX53, DEAF1, DEFA1, DEFA1A3,
DEFA1B, DEFA5, DEK, DGKZ, DHDDS, DIABLO, DICER1, DKK1, DKK3, DMBT1, DMP1, DNAJB6, DNM1L, DNMT1, DNMT3B, DPP4, DPT, DPYD, DROSHA, DSC1, DSC2, DSC3, DSG3, DSP, DST,
DUOX1, DUSP1, DUSP6, DVL1, DVL1P1, DVL3, DYNLL1, DYRK1B, DYRK2, E2F1, E2F3, E2F4, EBAG9, ECT2, EDNRB, EEF1A2, EEF1G, EEF2, EFEMP1, EFNA1, EFNB1, EGF, EGFL7, EGFR, EGR1,
EIF3A, EIF3E, EIF4E, EIF5, EIF5A, ELAVL1, ELF3, ELK1, EMILIN2, EML4, EMX2, ENG, ENO1, EP300, EPAS1, EPB41L3, EPC1, EPC2, EPCAM, EPHA1, EPHA2, EPHA3, EPHA4, EPHA8, EPHB2,
EPO, EPOR, ERBB2, ERBB3, ERBB4, ERCC1, ERCC2, ERCC4, EREG, ERG, ERRFI1, ERVW-1, ESA4, ESR1, ESR2, ESRRA, ESRRG, ETFA, ETS1, ETS2, ETV1, ETV4, EVA1C, EVX2, EXO1,
EYA2, EYA4, EZH2, F2RL1, F3, FABP3, FABP4, FADD, FAM3B, FANCC, FANCG, FAP, FAS, FASLG, FASN, FAT4, FAU, FBLN2, FBXW7, FCGR3A, FCGR3B, FDFT1, FGF1, FGF13, FGF2,
FGF3, FGF5, FGF7, FGF9, FGFR1, FGFR2, FGFR3, FGFR4, FHIT, FLCN, FLT1, FLT4, FN1, FOLH1, FOLR1, FOLR2, FOS, FOSL1, FOXA1, FOXC2, FOXF1, FOXL2, FOXM1, FOXO3, FOXP1,
FOXP3, FOXQ1, FRA16D, FRAT1, FSCN1, FSCN3, FSD1, FSD1L, FUS, FUT4, FXR1, FYN, GABPA, GADL1, GAEC1, GAGE1, GAL3ST1, GALNT3, GAPDH, GAST, GATA4, GATA5, GATA6, GATD3, GATD3B,
GATM, GCA, GCG, GCLC, GCLM, GCNT1, GDE1, GGCT, GGH, GGT1, GH1, GHRH, GHRHR, GHRL, GIP, GJA1, GJA8, GJB1, GKN1, GKN2, GLB1, GLI1, GLI3, GMPR2, GNAS,
GNE, GOPC, GORASP1, GOT2, GPC3, GPNMB, GPR39, GPRC5A, GPX1, GPX2, GPX3, GRAP2, GRB7, GREM1, GRIA2, GRP, GSK3B, GSN, GSR, GSS, GSTA1, GSTK1, GSTM1, GSTM3, GSTM4,
GSTP1, GSTT1, GTF2H1, GTF2IRD1, GUCA2A, GUCA2B, GUCY2C, GULP1, H19, HABP2, HAGH, HAS1, HAS2, HAS3, HBE1, HBEGF, HDAC9, HES1, HEY1, HGF, HGFAC, HHIP, HIF1A, HIF1AN, HLA-A,
HLA-C, HLA-DQA1, HLA-DQB1, HLA-G, HMGA1, HMGA2, HMGB1, HMOX1, HNF4A, HOXA1, HOXA10, HOXA11, HOXB13, HOXB2, HOXB7, HOXB@, HPGD, HPGDS, HPP1, HPSE, HPSE2, HRAS, HRH4, HSD11B1, HSD17B1,
HSP90AA1, HSP90B1, HSPA14, HSPA5, HSPA8, HSPA9, HSPB1, HSPB2, HSPB3, HSPD1, HSPH1, HTC2, HUNK, HYAL2, IBSP, ICAM1, ID1, ID3, ID4, IDH1, IDH2, IFI27, IFITM1, IFITM2, IFNA1,
IFNG, IGAD1, IGF1, IGF1R, IGF2, IGF2BP3, IGF2R, IGFBP2, IGFBP3, IGFBP4, IGFBP5, IGFBP7, IGHV1-12, IGKC, IKBKB, IL10, IL11, IL11RA, IL12RB2, IL13, IL15RA, IL17D, IL18, IL1A, IL1B,
IL1RN, IL2, IL22, IL24, IL27, IL27RA, IL32, IL33, IL4, IL5, IL6, IL6ST, ILK, ING1, ING2, ING4, INHA, INHBA, INSM1, INSR, INTS2, INTS6, INTU, IQGAP1, IQSEC1,
IRF1, IS1, ISYNA1, ITGA2, ITGA3, ITGA4, ITGA6, ITGAV, ITGB1, ITGB3, ITGB4, JAG1, JAG2, JMJD6, JPT1, JUN, KCNH2, KCNH4, KCNH8, KCNJ3, KCNQ1, KDM4B, KDR, KEAP1, KHDRBS1,
KIF14, KIF5B, KIFC1, KISS1, KIT, KITLG, KL, KLF10, KLF6, KLHL1, KLK10, KLK12, KLK13, KLK14, KLK15, KLK2, KLK3, KLK4, KLK6, KLK7, KLK8, KLRK1, KMT2A, KMT2C, KMT2E,
KRAS, KRT13, KRT17, KRT18, KRT19, KRT20, KRT23, KRT5, KRT7, KRT8, KRT81, L1CAM, LAMA3, LAMB1, LAMC2, LAMP3, LAMTOR2, LAPTM4B, LAT, LATS2, LAYN, LBR, LBX1, LCN2, LDHA,
LDHB, LEP, LEPQTL1, LGALS3, LGALS4, LGR5, LIAT1, LIG4, LINC01194, LIPA, LMLN, LMNA, LMO3, LMTK2, LNPEP, LOXL2, LPAR1, LPCAT1, LPL, LPXN, LRP1, LRPPRC, LTA, LTA4H, LTB4R,
LTBP4, LUM, LYPD5, LYZ, LZTS1, MACC1, MAD2L1, MAGEA1, MAGEA4, MAGEC2, MAGED4, MAGED4B, MAGI3, MAL, MAML2, MAP1S, MAP2K1, MAP2K2, MAP2K4, MAP2K5, MAP2K7, MAP3K2, MAP3K3, MAPK1, MAPK14,
MAPK3, MAPK7, MARCKS, MARVELD2, MARVELD3, MAT2A, MAVS, MAX, MB, MBD1, MBD2, MBD4, MCAM, MCAT, MCC, MCL1, MCM2, MCM4, MCM5, MCTS1, MDM2, MDM4, MECP2, MED1, MEGF8,
MEN1, MEST, MET, METAP2, MFSD2A, MGMT, MGP, MIA, MIB1, MICA, MICE, MIF, MIR100, MIR106A, MIR106B, MIR125A, MIR126, MIR1288, MIR1297, MIR132, MIR133B, MIR135B, MIR141, MIR142, MIR145,
MIR148A, MIR155, MIR15A, MIR17, MIR17HG, MIR182, MIR192, MIR193A, MIR196A1, MIR200A, MIR200B, MIR200C, MIR203A, MIR205, MIR21, MIR214, MIR22, MIR221, MIR223, MIR224, MIR23A, MIR25, MIR27A, MIR297, MIR29A,
MIR29B1, MIR29B2, MIR31, MIR342, MIR34A, MIR34C, MIR363, MIR3662, MIR375, MIR381, MIR451A, MIR483, MIR486-1, MIR495, MIR498, MIR503, MIR511, MIR625, MIR944, MIR98, MIRLET7E, MIRLET7G, MKI67, MLH1, MME,
MMP1, MMP12, MMP13, MMP14, MMP17, MMP19, MMP2, MMP3, MMP7, MMP8, MMP9, MPO, MPP1, MRC1, MS4A3, MS4A8, MSH2, MSH3, MSH6, MSI2, MSLN, MSMB, MSN, MST1, MST1R,
MT-ATP6, MT-CO1, MT-CO2, MT1B, MT3, MTA1, MTA3, MTAP, MTHFR, MTOR, MTR, MTUS1, MUC1, MUC16, MUC2, MUC4, MUC5AC, MUC5B, MUC6, MUC7, MUL1, MUTYH, MXD1, MXI1, MYBPH,
MYC, MYCBP, MYCL, MYCN, MYDGF, MYEOV, MYH9, MYOD1, NACC1, NAIP, NAPSA, NAT1, NAT2, NCAM1, NCOA3, NDRG1, NECTIN1, NECTIN4, NES, NET1, NEU1, NEURL1, NF1, NFE2L2, NFKB1,
NFKBIA, NFYA, NGB, NHERF2, NHLH1, NKX2-1, NLRP2, NLRP3, NLRP4, NME1, NME1-NME2, NME2, NMI, NNAT, NOP53, NOS1, NOS2, NOS3, NOTCH1, NOTCH2, NOTCH3, NOX1, NOX5, NOXA1, NOXO1,
NPC1, NPEPPS, NPPA, NPRL2, NQO1, NR0B1, NR1H4, NR1I2, NR3C1, NR4A2, NR5A2, NRAS, NRG1, NRIP1, NRP1, NRP2, NRXN3, NSD3, NTRK1, NTRK2, NTRK3, NTS, NTSR1, NUCLEOLIN, NUDT6,
NUF2, NUP107, NUP62, OCA2, OCIAD2, OCLN, ODC1, OGG1, OLFM4, OLR1, OPA1, OPCML, OPRM1, ORM1, OSMR, OXT, P2RX5, P2RX7, PA2G4, PADI4, PAEP, PAK1, PALD1, PALLD, PAM,
PAN2, PAOX, PARK7, PAWR, PAX2, PAX8, PCCA, PCCB, PCLAF, PCNA, PDCD1, PDCD1LG2, PDCD4, PDGFA, PDGFRL, PDIA3, PDLIM7, PDPK1, PDPN, PDX1, PEBP1, PECAM1, PENK, PFKFB3, PFN1,
PGAM1, PGF, PGP, PGR, PGRMC1, PHB1, PHGDH, PHLPP1, PIAS3, PIGR, PIK3CA, PIK3CB, PIK3CD, PIK3CG, PIM1, PIM3, PIP, PITX1, PKM, PLA2G10, PLA2G2A, PLA2G2D, PLA2G3, PLA2G4A, PLAAT4,
PLAG1, PLAGL1, PLAT, PLAU, PLAUR, PLCE1, PLCH1, PLEC, PLG, PLK1, PLK2, PLXNB1, PMEL, PMEPA1, PML, PMP22, PNO1, PNPLA8, PODXL, POLDIP2, POLR1H, POR, POTEF, POU3F2, POU5F1,
PPARD, PPARG, PPIG, PPM1H, PPP1R1B, PPP1R2C, PPP1R42, PPP2CB, PRAME, PRAP1, PRDM2, PRDX1, PRDX2, PRDX4, PRG1, PRKCZ, PRKD1, PRKN, PRKRA, PRL, PRLR, PRMT5, PROM1, PROS1, PRR13,
PSAT1, PSCA, PSEN2, PSG2, PSMD2, PSMD9, PSME2, PTBP1, PTCH1, PTEN, PTGER1, PTGER2, PTGER3, PTGER4, PTGES, PTGES2, PTGES3, PTGFR, PTGIS, PTGS1, PTGS2, PTHLH, PTK2, PTK2B, PTK6,
PTK7, PTMA, PTN, PTOV1, PTP4A1, PTP4A2, PTP4A3, PTPA, PTPN11, PTPRC, PTTG1, PXN, PYCARD, PYGB, QPCT, RAB20, RAB25, RAB32, RAB40B, RABEP2, RAC1, RACK1, RAD18, RAD51, RAF1,
RAMP2, RARA, RARB, RARG, RASAL1, RASSF1, RASSF3, RASSF8, RB1, RBBP6, RBMS3, RBP1, RDH14, RECK, RECQL, REG1A, REG4, RELA, REM1, RET, RETREG1, RFX1, RHBDF1, RHOA, RICTOR,
RIN1, RIOX2, RIPK3, RIT1, RMDN1, RMDN2, RMDN3, RNASE3, RNF19A, RNF43, ROBO1, ROR1, ROS1, RPE65, RPH3A, RPL10, RPL10A, RPL17, RPL35, RPL36A, RPP14, RPS23, RPS3, RPS6KA1, RPSA,
RRAD, RREB1, RRM1, RRM2, RRM2B, RTN1, RTN4, RUNX2, RUNX3, S100A1, S100A11, S100A2, S100A4, S100A6, S100A8, S100A9, S100B, S100P, S100PBP, SACK1A, SACK1B, SAFB, SAI1, SAMD14, SAT2,
SATB2, SCD, SCG2, SCGB1A1, SCGB2A2, SCLC1, SCN1A, SCT, SCTR, SDC1, SDCBP, SDF4, SDS, SEC14L2, SEL1L, SELE, SELENBP1, SEMA3B, SEMA4A, SERPINA1, SERPINB2, SERPINB3, SERPINB4, SERPINB5, SERPINE1,
SERPINF1, SESN2, SF3B6, SFN, SFRP1, SFRP2, SFRP4, SFRP5, SFTPA1, SFTPA2, SFTPB, SFTPC, SFTPD, SGCG, SGSM3, SH3GLB1, SHARPIN, SHBG, SHH, SHMT1, SI, SIDT1, SIK1, SIRT1, SIX1,
SIX3, SKAP2, SKP2, SLC12A1, SLC12A2, SLC12A9, SLC16A1, SLC16A3, SLC16A4, SLC19A1, SLC1A5, SLC22A3, SLC26A3, SLC28A1, SLC2A1, SLC2A10, SLC2A14, SLC2A3, SLC2A4, SLC2A4RG, SLC38A2, SLC39A3, SLC43A2, SLC4A1, SLC52A1,
SLC5A1, SLC5A5, SLC67A1, SLC7A5, SLCO1B3, SLCO6A1, SLIT2, SLPI, SLU7, SMAD1, SMAD2, SMAD4, SMARCA2, SMARCA4, SMARCB1, SMARCC1, SMC3, SMO, SMOX, SMR3B, SMUG1, SNAI2, SNAP25, SNCA, SNORD118,
SOCS1, SOCS3, SOD1, SOD2, SOX18, SOX2, SOX2-OT, SOX4, SOX7, SP1, SPA17, SPARC, SPATA2, SPDEF, SPHK1, SPINK1, SPINT1, SPINT2, SPOCK1, SPOP, SPP1, SPRR1B, SPRR3, SQSTM1, SRC,
SRCIN1, SRPX, SRPX2, SRRM2, SST, SSTR1, SSTR2, SSTR3, SSTR4, SSTR5, ST13, ST14, ST6GAL1, STAG2, STAT1, STAT3, STAT5A, STAT5B, STAT6, STIL, STIM1, STK11, STK11IP, STMN1, STMN3,
STOML2, STRADA, STS, SUB1, SULF2, SYBU, SYCE1L, SYCP1, SYNE1, SYP, SYT1, TACSTD2, TAGLN, TAOK1, TAOK2, TAS2R64P, TBC1D9, TBCEL, TBX1, TBXT, TCF21, TCF4, TCF7L2, TCP1, TERC,
TERT, TEX101, TFAP2A, TFAP2B, TFE3, TFEB, TFF1, TFF2, TFPI, TFPI2, TG, TGFA, TGFB1, TGFB2, TGFB3, TGFBI, TGFBR1, TGFBR2, TGFBR3, TGM2, THBS1, THBS2, THBS4, THOC1, THRB,
TICAM2, TIMP1, TIMP2, TIMP3, TLR1, TLR3, TLR4, TLR7, TMBIM6, TMED4, TMED7, TMED7-TICAM2, TMEFF2, TMEM54, TMPRSS13, TMPRSS15, TMPRSS2, TMPRSS4, TMSB10, TNC, TNF, TNFAIP8, TNFRSF10A, TNFRSF10B, TNFRSF10C,
TNFRSF12A, TNFRSF1A, TNFRSF1B, TNFRSF25, TNFRSF6B, TNFSF10, TNFSF11, TNFSF13, TNFSF9, TNK2, TNNC1, TOP2A, TP53, TP63, TP73, TPI1, TPM3, TRAF1, TRAF4, TRAM1, TRG, TRIB2, TRIM25, TRIM28, TRPM5,
TRPM7, TRPM8, TRPV6, TSC1, TSC2, TSPAN1, TTF1, TUBB3, TUSC2, TWIST1, TYMP, TYMS, TYRP1, U2AF1, UBC, UBE2C, UBE2I, UBE2N, UCHL1, UCN3, UCP3, UFL1, UGT1A, UGT2B17, USF1,
USF2, USP7, UVRAG, VANGL1, VAV1, VAX1, VCAM1, VCX, VDR, VEGFA, VEGFC, VEGFD, VHL, VIM, VIP, VIPR1, VRK1, VTA1, VTCN1, VTI1A, VTN, WIF1, WNK1, WNT11, WNT5A,
WNT8B, WT1, WT1-AS, XAF1, XAGE1A, XAGE1B, XBP1, XBP1P1, XIAP, XPA, XPC, XPR1, XRCC1, XRCC2, XRCC3, XRCC4, XRCC5, XRCC6, YAP1, YPEL3, YY1AP1, ZBED1, ZBTB33, ZBTB7A, ZDHHC9,
ZFP36L1, ZFY, ZHX2, ZMAT3, ZMYM4, ZMYND10, ZNF577, ZNF582, ZNF654, ZNRD2

Gene set: Adenocarcinoma
